positive regulation of mating-type specific transcription, DNA-templated
Candida dubliniensis CD36, Gene Ontology annotations

Any mating-type specific process that activates or increases the rate of cellular DNA-templated transcription.

Identifier: GO:0045895
Synonyms: positive regulation of mating-type specific transcription, DNA-dependent; up regulation of transcription, mating-type specific; up-regulation of transcription, mating-type specific; upregulation of transcription, mating-type specific
Parent terms: is a regulation of mating-type specific transcription, DNA-templated; is a positive regulation of DNA-templated transcription
Aspect: biological process
Evidence codes: IEA electronic annotation

Genes annotated directly (1):
- MTLALPHA1 (putative MTL alpha 1): acts upstream of or within, IEA
